microRNA set: ZKSCAN7
Species: Homo sapiens
Database: miEAA, miRTarBase mature

microRNAs (11):
- hsa-miR-6504-3p
- hsa-miR-548s
- hsa-miR-4684-5p
- hsa-miR-26b-5p
- hsa-miR-6827-3p
- hsa-miR-6849-3p
- hsa-miR-340-3p
- hsa-miR-3190-5p
- hsa-miR-6771-3p
- hsa-miR-3926
- hsa-let-7e-5p
